hyperferritinemia
Homo sapiens, Harmonizome dataset GeneRIF Biological Term Annotations

Set type: biological term
Association: gene-biological term associations from literature-supported statements describing functions of genes
Measurement: association by literature curation

Genes (12):
- CXCL8 (C-X-C motif chemokine ligand 8)
- FTL (ferritin light chain)
- HAMP (hepcidin antimicrobial peptide)
- HFE (homeostatic iron regulator)
- HMOX1 (heme oxygenase 1)
- IFNG (interferon gamma)
- IL10 (interleukin 10)
- IL6 (interleukin 6)
- PRL (prolactin)
- SERPINA1 (serpin family A member 1)
- SLC40A1 (solute carrier family 40 member 1)
- TF (transferrin)
